Set: childhood kidney cell carcinoma
Species: Homo sapiens
Database: Harmonizome dataset DISEASES Text-mining Gene-Disease Association Evidence Scores
Set type: disease
Association: gene-disease associations from automated text-mining of biomedical literature
Measurement: association by text-mining

Genes (15):
TFE3 TFEB TPM3 LATS1 MITF ASPSCR1 GPX7 EML4 VCL PAX3 PAX2 THY1 ALK MSH2 MLH1
